Organism: Homo sapiens
Source: miEAA, miRWalk GO mature

microRNAs (24):
hsa-miR-320a-3p hsa-miR-30d-5p hsa-miR-760 hsa-miR-484 hsa-miR-197-3p hsa-miR-18a-5p hsa-miR-340-5p hsa-miR-122-5p hsa-miR-99a-5p hsa-miR-26b-5p hsa-miR-10a-5p hsa-miR-186-5p hsa-miR-93-3p hsa-miR-23b-3p hsa-miR-192-5p hsa-miR-7-5p hsa-miR-193b-3p hsa-miR-196a-5p hsa-let-7b-5p hsa-miR-148b-3p hsa-miR-26a-5p hsa-miR-100-5p hsa-miR-92a-3p hsa-miR-128-3p

microRNA set: GO0005890 sodium:potassium exchanging atpase complex
